# GO0001764 neuron migration

Organism: Homo sapiens
Source: miEAA, miRWalk GO mature

microRNAs (114):
hsa-miR-183-5p hsa-miR-30e-5p hsa-miR-744-5p hsa-miR-365a-3p hsa-miR-30a-5p hsa-miR-130a-3p hsa-miR-196a-5p hsa-miR-877-3p hsa-miR-98-5p hsa-miR-302a-3p hsa-miR-181a-5p hsa-miR-1226-3p hsa-miR-199b-5p hsa-miR-1303 hsa-miR-34b-3p hsa-miR-148b-3p hsa-miR-877-5p hsa-miR-331-3p hsa-miR-532-3p hsa-miR-7-5p hsa-let-7f-5p hsa-miR-449a hsa-miR-744-3p hsa-miR-106b-5p hsa-miR-26b-5p
hsa-miR-93-5p hsa-mir-31 hsa-miR-30a-3p hsa-miR-186-5p hsa-miR-26a-5p hsa-miR-138-5p hsa-miR-10a-5p hsa-miR-615-3p hsa-miR-100-5p hsa-miR-27a-3p hsa-miR-197-3p hsa-miR-181b-5p hsa-miR-324-3p hsa-miR-25-3p hsa-miR-193a-3p hsa-miR-30e-3p hsa-miR-375-3p hsa-miR-122-5p hsa-miR-146a-5p hsa-miR-708-5p hsa-miR-18a-3p hsa-miR-132-3p hsa-miR-221-3p hsa-miR-18a-5p hsa-let-7b-5p
hsa-miR-342-3p hsa-miR-296-3p hsa-miR-10b-5p hsa-miR-449b-5p hsa-miR-34a-5p hsa-miR-31-5p hsa-miR-150-5p hsa-miR-489-3p hsa-miR-92a-3p hsa-let-7a-5p hsa-miR-200c-3p hsa-miR-34c-5p hsa-miR-562 hsa-miR-34b-5p hsa-miR-126-3p hsa-miR-149-5p hsa-miR-133b hsa-miR-504-5p hsa-miR-93-3p hsa-miR-30b-5p hsa-miR-23b-3p hsa-miR-30c-5p hsa-miR-199a-3p hsa-miR-340-5p hsa-miR-21-5p
hsa-miR-935 hsa-miR-214-3p hsa-miR-101-3p hsa-miR-206 hsa-miR-196b-5p hsa-miR-200a-3p hsa-miR-320b hsa-miR-22-3p hsa-miR-192-5p hsa-miR-126-5p hsa-miR-224-5p hsa-miR-424-5p hsa-miR-106b-3p hsa-miR-1-3p hsa-miR-1296-5p hsa-miR-23a-3p hsa-miR-328-3p hsa-let-7c-5p hsa-miR-155-5p hsa-miR-218-5p hsa-miR-17-5p hsa-miR-505-5p hsa-miR-124-3p hsa-miR-222-3p hsa-miR-215-5p
hsa-miR-296-5p hsa-miR-210-3p hsa-let-7e-5p hsa-miR-320a-3p hsa-miR-128-3p hsa-miR-484 hsa-miR-99a-5p hsa-miR-16-5p hsa-miR-335-5p hsa-miR-423-3p hsa-miR-92b-3p hsa-miR-193b-3p hsa-miR-505-3p hsa-miR-96-5p
